L-tyrosine biosynthetic process
Drosophila melanogaster, Gene Ontology annotations

The chemical reactions and pathways resulting in the formation of tyrosine, an aromatic amino acid, 2-amino-3-(4-hydroxyphenyl)propanoic acid.

Identifier: GO:0006571
Synonyms: tyrosine anabolism; tyrosine biosynthesis; tyrosine formation; tyrosine synthesis
Parent terms: is a aromatic amino acid biosynthetic process; is a erythrose 4-phosphate/phosphoenolpyruvate family amino acid biosynthetic process
Aspect: biological process
Evidence codes: IBA biological aspect of ancestor; IEA electronic annotation; IMP mutant phenotype

Genes annotated directly (2):
- Hn (Henna): involved in, IMP PMID:1417795; IBA; IEA
- Trhn (Tryptophan hydroxylase neuronal): involved in, IEA
